# abnormal posterior semicircular canal morphology

Organism: Mus musculus
Source: Mouse Genome Informatics, Mammalian Phenotype annotations of single-gene genotypes

any structural anomaly of the posterior segment of the long bony tube of the labyrinth that is involved in the sense of balance

Genes whose perturbation gives this phenotype (14):
- Hmx3 (H6 homeobox 3): Hmx3<tm1Ebo>/Hmx3<tm1Ebo> PMID:9389661
- Jag1 (jagged 1): Jag1<Yo>/Jag1<+>
- Eya1 (EYA transcriptional coactivator and phosphatase 1): Eya1<tm1Rilm>/Eya1<tm1Rilm> PMID:16916509
- Chd7 (chromodomain helicase DNA binding protein 7): Chd7<Todo>/Chd7<+> PMID:11919684; Chd7<Mt>/Chd7<+> PMID:11919684; Chd7<Lda>/Chd7<+> PMID:11919684; 6 more
- Igf1r (insulin-like growth factor I receptor): Igf1r<tm2.1Arge>/Igf1r<tm2.1Arge> PMID:22159122
- H13 (histocompatibility 13): H13<tm1b(KOMP)Wtsi>/H13<tm1b(KOMP)Wtsi>
- Psph (phosphoserine phosphatase): Psph<tm1a(EUCOMM)Hmgu>/Psph<tm1a(EUCOMM)Hmgu>
- Slc25a13 (solute carrier family 25 (mitochondrial carrier, adenine nucleotide translocator), member 13): Slc25a13<hspn>/Slc25a13<hspn> PMID:29301908
- Shh (sonic hedgehog signaling molecule): Shh<tm1Chg>/Shh<tm1Chg> PMID:12231626
- Pv (pivoter): Pv/Pv<+>
- Whl (wheels): Whl/Whl PMID:11356033
- Wt (waltzer-type): Wt/Wt<+> PMID:13834122
- Tbx1 (T-box 1): Tbx1<nmf219>/Tbx1<nmf219> PMID:31550482
- Zeb1 (zinc finger E-box binding homeobox 1): Zeb1<Tw>/Zeb1<+> PMID:13539273

Further genes annotated to more specific terms (9):
- Foxi1 (forkhead box I1)
- Ntn1 (netrin 1)
- Fgf3 (fibroblast growth factor 3)
- Gbx2 (gastrulation brain homeobox 2)
- Lrig3 (leucine-rich repeats and immunoglobulin-like domains 3)
- Dlx5 (distal-less homeobox 5)
- Hoxa1 (homeobox A1)
- Efnb2 (ephrin B2)
- Fgf10 (fibroblast growth factor 10)

Identifier: MP:0002858
Parent terms: is a abnormal semicircular canal morphology
Child terms with annotated genes: absent posterior semicircular canal (9); decreased posterior semicircular canal size (6); dilated posterior semicircular canal (1)
